# midgut mesenchyme

Organism: Mus musculus
Source: Alliance of Genome Resources curated wild-type expression
Aspect: anatomical structure

Genes expressed here (37):
- Aldh1a2 (aldehyde dehydrogenase family 1, subfamily A2): (TS17, RNA in situ) PMID:9106168
- Ascl1 (achaete-scute family bHLH transcription factor 1): (TS20, RNA in situ) PMID:16193498
- Axin2 (axin 2): (TS15, RNA in situ) PMID:29037931
- Bmp4 (bone morphogenetic protein 4): (TS17, RNA in situ) PMID:16952347; (TS22, RNA in situ) PMID:16952347; 2 more
- Bmp7 (bone morphogenetic protein 7): (TS15, RNA in situ) PMID:7605753
- Bmpr1a (bone morphogenetic protein receptor, type 1A): (TS20, RNA in situ) PMID:7750489
- Cd248 (CD248 antigen, endosialin): (TS20, knock-in reporter) PMID:21402174; (TS19, knock-in reporter) PMID:21402174
- Col4a6 (collagen, type IV, alpha 6): (TS23, RNA in situ) PMID:21267068
- Foxf1 (forkhead box F1): (TS15, knock-in reporter) PMID:12711542
- Foxf2 (forkhead box F2): (TS15, RNA in situ) PMID:14745957
- Foxl1 (forkhead box L1): (TS15, RNA in situ) PMID:8674414
- Gata4 (GATA binding protein 4): (TS20, knock-in reporter) PMID:30530745
- Gdnf (glial cell line derived neurotrophic factor): (TS17, RNA in situ) PMID:8808409
- Hand1 (heart and neural crest derivatives expressed 1): (TS20, knock-in reporter) PMID:20882677
- Hlx (H2.0-like homeobox): (TS17, RNA in situ) PMID:8901056; (TS22, RNA in situ) PMID:8901056; 3 more
- Hoxa5 (homeobox A5): (TS20, RNA in situ) PMID:10564089; (TS15, RNA in situ) PMID:10564089; 1 more
- Id1 (inhibitor of DNA binding 1, HLH protein): (TS17, RNA in situ) PMID:8922523
- Id2 (inhibitor of DNA binding 2): (TS15, RNA in situ) PMID:29037931
- Id3 (inhibitor of DNA binding 3): (TS17, RNA in situ) PMID:8922523
- Mcc (mutated in colorectal cancers): (TS17, knock-in reporter) PMID:22016184
- Mmaa (methylmalonic aciduria (cobalamin deficiency) type A): (TS20, RNA in situ) PMID:23022071
- Mmab (methylmalonic aciduria (cobalamin deficiency) cblB type homolog (human)): (TS20, RNA in situ) PMID:23022071
- Mmut (methylmalonyl-Coenzyme A mutase): (TS20, RNA in situ) PMID:23022071
- Nkx2-3 (NK2 homeobox 3): (TS15, RNA in situ) PMID:10603087
- Nog (noggin): (TS19, RNA in situ) PMID:16952347; (TS17, RNA in situ) PMID:16952347; 1 more
- Pbx1 (pre B cell leukemia homeobox 1): (TS15, immunohistochemistry) PMID:11118899
- Plagl1 (pleiomorphic adenoma gene-like 1): (TS20, RNA in situ) PMID:16193498
- Rarb (retinoic acid receptor, beta): (TS20, RNA in situ) PMID:1966045
- Ror2 (receptor tyrosine kinase-like orphan receptor 2): (TS17, immunohistochemistry) PMID:32994164; (TS21, immunohistochemistry) PMID:32994164; 6 more
- Ryk (receptor-like tyrosine kinase): (TS22, RNA in situ) PMID:32994164; (TS21, RNA in situ) PMID:32994164; 3 more
- Six2 (sine oculis-related homeobox 2): (TS15, immunohistochemistry) PMID:9551859; (TS20, RNA in situ) PMID:7720577; 1 more
- Sox11 (SRY (sex determining region Y)-box 11): (TS22, RNA in situ) PMID:18403418
- Sox12 (SRY (sex determining region Y)-box 12): (TS22, RNA in situ) PMID:18403418
- Sox4 (SRY (sex determining region Y)-box 4): (TS22, RNA in situ) PMID:18403418
- Tcf21 (transcription factor 21): (TS20, RNA in situ) PMID:9545521; (TS20, RNA in situ) PMID:9733105
- Tfdp1 (transcription factor Dp 1): (TS17, RNA in situ) PMID:9000141
- Wnt5a (WNT family member 5A): (TS20, RNA in situ) PMID:19100728; (TS15, RNA in situ) PMID:19100728

Further genes annotated to more specific terms (4):
- Fgfr2 (fibroblast growth factor receptor 2)
- Kit (Kit proto-oncogene receptor tyrosine kinase)
- Fgfr1 (fibroblast growth factor receptor 1)
- Fgf10 (fibroblast growth factor 10)

Identifier: EMAPA:16256
Parent terms: is a gut mesenchyme; part of midgut
Child terms with annotated genes: midgut loop mesenchyme (2); cecum mesenchyme (4)
